Social Anxiety
Homo sapiens, Enrichr library DisGeNET

Set type: genes associated with a disease
Resource: https://www.disgenet.org

Genes (11):
- SLC6A4 (solute carrier family 6 member 4)
- OXT (oxytocin/neurophysin I prepropeptide)
- BEST1 (bestrophin 1)
- TSC2 (TSC complex subunit 2)
- FMR1 (fragile X messenger ribonucleoprotein 1)
- RGS2 (regulator of G protein signaling 2)
- ADRB1 (adrenoceptor beta 1)
- CNTNAP2 (contactin associated protein 2)
- CRHR1 (corticotropin releasing hormone receptor 1)
- OXTR (oxytocin receptor)
- CYP2D6 (cytochrome P450 family 2 subfamily D member 6 (gene/pseudogene))
